GO term: Golgi stack
Species: Schizosaccharomyces pombe
Database: Gene Ontology annotations
Description: The set of thin, flattened membrane-bounded compartments, called cisternae, that form the central portion of the Golgi complex. The stack usually comprises cis, medial, and trans cisternae; the cis- and trans-Golgi networks are not considered part of the stack.
Identifier: GO:0005795
Synonyms: Golgi cisternae
Parent terms: is a Golgi apparatus subcompartment
Child terms with annotated genes: Golgi cisterna (18)
Aspect: cellular component
Evidence codes: IBA biological aspect of ancestor; IEA electronic annotation

Genes annotated directly (4):
- gyp1 (GTPase-activating protein Gyp1): located in, IEA
- psd3 (phosphatidylserine decarboxylase Psd3): located in, IEA
- sec18 (secretory pathway protein Sec18): is active in, IBA
- uso1 (ER to Golgi tether Uso1): is active in, IBA

Further genes annotated to more specific terms (18):
gpp74, atg1802, got1, gmh4, cis4, gos1, mug86, aur1, fsv1, och1, gma12, erf2, anp1, pvg3, ftp105, sec72, mnn9, pdh1
